CTD-2231E14.8
Homo sapiens, miEAA, NPInter mature

microRNAs (14):
- hsa-miR-320d
- hsa-miR-4429
- hsa-miR-138-2-3p
- hsa-miR-485-3p
- hsa-miR-665
- hsa-miR-320c
- hsa-miR-6884-5p
- hsa-miR-378a-5p
- hsa-miR-214-5p
- hsa-miR-330-3p
- hsa-miR-422a
- hsa-miR-320b
- hsa-miR-299-3p
- hsa-miR-378c
